positive regulation of nuclear cell cycle DNA replication (GO:0010571)
Mus musculus, miEAA, GO Annotations indirect mature

microRNAs (1):
- mmu-miR-17-5p
